Organism: Mus musculus
Source: Gene Ontology annotations
Aspect: biological process
Evidence codes: IGI genetic interaction

Genes annotated directly (1):
- Sfrp1 (secreted frizzled-related protein 1): acts upstream of or within, IGI with Sfrp2 (occurs in trunk paraxial mesenchyme) PMID:18257070; IGI with Sfrp5 (occurs in trunk paraxial mesenchyme) PMID:18257070

GO term: convergent extension involved in somitogenesis
The morphogenetic process in which a presomitic mesoderm narrows along the left-right axis and lengthens in the rostral-caudal axis contributing to somitogenesis.
Identifier: GO:0090246
Parent terms: is a convergent extension involved in gastrulation; is a convergent extension involved in axis elongation; part of axis elongation involved in somitogenesis
